laryngeal squamous cell carcinoma
Xenopus laevis, Alliance of Genome Resources disease annotations

A laryngeal carcinoma that has material basis in squamous cells.

Identifier: DOID:2876
Synonyms: epidermoid carcinoma of the larynx; squamous cell carcinoma of larynx
Parent terms: is a squamous cell carcinoma; is a laryngeal carcinoma
Evidence codes: IEA electronic annotation

Associated genes (39):
- ada.2.S (adenosine deaminase, gene 2 S homeolog): marker via orthology, IEA based on ADA (Hsa)
- ada.L (adenosine deaminase L homeolog): marker via orthology, IEA based on ADA (Hsa)
- ada.S (adenosine deaminase S homeolog): marker via orthology, IEA based on ADA (Hsa)
- cat.2.L (catalase, gene 2 L homeolog): marker via orthology, IEA based on CAT (Hsa)
- cat.2.S (catalase, gene 2 S homeolog): marker via orthology, IEA based on CAT (Hsa)
- cat.3.L (catalase, gene 3 L homeolog): marker via orthology, IEA based on CAT (Hsa)
- cat.3.S (catalase, gene 3 S homeolog): marker via orthology, IEA based on CAT (Hsa)
- cat.L (catalase, gene 1 L homeolog): marker via orthology, IEA based on CAT (Hsa)
- cdc73.L (cell division cycle 73 L homeolog): marker via orthology, IEA based on CDC73 (Hsa)
- cdc73.S (cell division cycle 73 S homeolog): marker via orthology, IEA based on CDC73 (Hsa)
- cdkn1a.L (cyclin-dependent kinase inhibitor 1A L homeolog): marker via orthology, IEA based on CDKN1A (Hsa)
- cdkn1a.S (cyclin-dependent kinase inhibitor 1A S homeolog): marker via orthology, IEA based on CDKN1A (Hsa)
- cttn.L (cortactin L homeolog): implicated via orthology, IEA based on CTTN (Hsa)
- cttn.S (cortactin S homeolog): implicated via orthology, IEA based on CTTN (Hsa)
- egfr.L (epidermal growth factor receptor L homeolog): marker via orthology, IEA based on EGFR (Hsa)
- egfr.S (epidermal growth factor receptor S homeolog): marker via orthology, IEA based on EGFR (Hsa)
- erbb2.L (erb-b2 receptor tyrosine kinase 2 L homeolog): marker via orthology, IEA based on ERBB2 (Hsa)
- erbb2.S (erb-b2 receptor tyrosine kinase 2 S homeolog): marker via orthology, IEA based on ERBB2 (Hsa)
- erbb3.L (erb-b2 receptor tyrosine kinase 3 L homeolog): marker via orthology, IEA based on ERBB3 (Hsa)
- erbb3.S (erb-b2 receptor tyrosine kinase 3 S homeolog): marker via orthology, IEA based on ERBB3 (Hsa)
- erbb4.L (erb-b2 receptor tyrosine kinase 4 L homeolog): marker via orthology, IEA based on ERBB4 (Hsa)
- erbb4.S (erb-b2 receptor tyrosine kinase 4 S homeolog): marker via orthology, IEA based on ERBB4 (Hsa)
- foxl2.L (forkhead box L2 L homeolog): marker via orthology, IEA based on FOXL2 (Hsa)
- foxl2.S (forkhead box L2 S homeolog): marker via orthology, IEA based on FOXL2 (Hsa)
- gpx1.L (glutathione peroxidase 1 L homeolog): implicated via orthology, IEA based on GPX1 (Hsa) | marker via orthology, IEA based on GPX1 (Hsa)
- gpx1.S (glutathione peroxidase 1 S homeolog): implicated via orthology, IEA based on GPX1 (Hsa) | marker via orthology, IEA based on GPX1 (Hsa)
- map2k4.L (mitogen-activated protein kinase kinase 4 L homeolog): marker via orthology, IEA based on MAP2K4 (Hsa)
- map2k4.S (mitogen-activated protein kinase kinase 4 S homeolog): marker via orthology, IEA based on MAP2K4 (Hsa)
- mlh1.S (mutL homolog 1 S homeolog): marker via orthology, IEA based on MLH1 (Hsa)
- mmp2.S (matrix metallopeptidase 2 S homeolog): marker via orthology, IEA based on MMP2 (Hsa)
- msh2.L (mutS homolog 2 L homeolog): marker via orthology, IEA based on MSH2 (Hsa)
- plcg1.L (phospholipase C gamma 1 L homeolog): marker via orthology, IEA based on PLCG1 (Hsa)
- plcg1.S (phospholipase C gamma 1 S homeolog): marker via orthology, IEA based on PLCG1 (Hsa)
- ptger2.L (prostaglandin E receptor 2 L homeolog): marker via orthology, IEA based on PTGER2 (Hsa)
- ptger2.S (prostaglandin E receptor 2 S homeolog): marker via orthology, IEA based on PTGER2 (Hsa)
- rela.L (RELA proto-oncogene, NF-kB subunit L homeolog): marker via orthology, IEA based on RELA (Hsa)
- rela.S (RELA proto-oncogene, NF-kB subunit S homeolog): marker via orthology, IEA based on RELA (Hsa)
- xdh.L (xanthine dehydrogenase L homeolog): marker via orthology, IEA based on XDH (Hsa)
- xdh.S (xanthine dehydrogenase S homeolog): marker via orthology, IEA based on XDH (Hsa)
